# NEUROG3 (neurogenin 3)

Organism: Homo sapiens
Source: ChEA3 tissue library, innate immunity
Content: genes co-expressed with the factor in samples of this tissue

Co-expressed genes (300):
CDH5, PGA5, TNNC1, PSMC4, TMIGD3, LRRC4, TLX1, SERTM2, RP11-5P18.10, NEFH, FAM131C, SOX18, TCF15, KLRG2, CPNE7, SAPCD2, MTUS1, INSM2, SEMA4C, SACK1B, PGA4, GCNT1, MRPL50P2, KCNG3, RPP25,
ACTL8, ABCC4, MMRN2, CTC-360G5.8, CABLES1, CCL13, ITGB1BP2, KRT16, TMEM26, EPHA8, SDHDP2, TIMD4, ATP1B1, AP1B1, MMD, PYGL, NPW, STYXL2, IGF2BP3, B3GNT5, SLC7A2, RP11-132M7.2, CTTNBP2, PYROXD2, GPR34,
KIF26A, KRT18P6, PRRT3, TBX18, CD200R1, DAB2, AHCY, TSPAN15, MAGEA2B, PRKCA, RP11-137J7.3, NT5DC2, GALNT18, CERKL, CYP4Z1, NKX2-5, JAG2, KCNK13, RAB3IL1, IGF2BP1, MEIOSIN, HPGDS, ADORA3, FKBP1A, CCL26,
RP11-1012A1.7, MAGEA5P, CYP4F35P, FCGR2A, MAGEA4, LAMC3, P2RY12, HMGA2, ACTB, RP11-364B14.3, AP2A2, AADAC, CBS, CD86, NEFHP1, HMGN2P15, MEIOB, TTC4P1, GPR87, XPO6, GNPNAT1, SEC14L1, NFATC2, CCL17, OR7E39P,
TDRD10, OTULINL, F13A1, MYO1C, AGPAT3, SHE, FSCN1, RP11-578C11.2, ANXA6, RP11-757O6.6, CTSC, CLUH, LIN28B, PECR, ARHGAP6, DOCK10, SLC22A31, RPL13P, ZNF703, KRT16P3, SNRPEP4, OR1F1, B4GALNT3, RP13-444K19.1, RP11-433O3.1,
TFAP2C, MYOZ2, SNX11, RSU1, NRP1, RAP1A, NAT2, MTHFD2, RP11-848G14.5, SPINT2, RPL23AP6, UBE2SP1, ADGRG6, AP2M1, ANOS1, S100B, PAK1, DNAAF3, PALD1, TOMM34, GLP1R, RHOT1P3, ROR2, TEAD4, PAPPA,
SASH1, RFPL1, PCDH12, TRABD2B, SLC5A6, NAA20, MGAM2, RP11-506K19.1, PITX2, MAT2A, MAOA, MKNK1, TOX2, IL6ST, SPATA9, HAPLN4, FOXC2, AXL, TNFRSF11A, PDCL3P3, IPCEF1, IL13RA1, SLC4A11, THPO, MYBBP1A,
FZD2, NPM1P10, PFN1, SUCNR1, PRSS35, MDM2, RHOT1P1, MYRF, KRT18, SCN5A, TMEM52, C1QC, ID2, MPZL2, DPP9, MOB1A, SH3PXD2A, TBX3, LDHAP7, CPOX, ADRB1, MAGEA2, ARHGAP45, CTD-2545G14.2, MMP25,
HOXC8, LMNB2, PRPS1, CD93, NET1, ZDHHC18, DCPH1, RP11-338C15.2, PSME3, DENND1A, GASK1A, PTPRH, CD99L2, RP13-1032I1.10, FCGR1CP, SNX6, TUBA1C, KDM2B, SEMA7A, PFAS, TIFAB, POLR3G, ZBED10P, CNDP2, RB1,
TRPC5OS, PACSIN3, HPRT1, RP5-877J2.1, EIF5A, ACTR2, MOCOS, FGL1, MAP3K6, MYH9, RCN3, YPEL5, ATP11C, DUSP9, ABC7-42404400C24.1, NPNT, SSH3, KRT7, TAL1, GKN1, UPF1, PIEZO1, TSLIG3A, TBC1D4, TSPAN8,
GATA4, POLR2CP1, KRT8, GDI2, ITGA9, CCDC88B, SLC9A9, RRP1B, RP11-831H9.11, LRP5, HSPA8, HAND1, APBB3, SCARB1, FOXE3, WNT5B, SEMA3G, HRH1, CHRD, LYPLA1, SLX4, IGFBP4, GPR171, BMP2K, GAS6,
GPD1L, SPRED1, PPP1R14A, ETV5, TOR4A, NID2, LPCAT2, RTN4RL1, COTL1, LPAR6, CDR2L, PLCB2, TBX15, RP3-323K23.3, CRIP1P1, ZNF710, TYRP1, ZSWIM5P2, USP53, MAPK12, NR2F6, SLCO2A1, CYTIP, RPL23AP29, EEIG2
